Structure: hypertrophic cartilage zone
Species: Mus musculus
Database: Alliance of Genome Resources curated wild-type expression
Identifier: EMAPA:35415
Parent terms: part of endochondral bone
Aspect: anatomical structure

Genes expressed here (8):
- Osmr (oncostatin M receptor): (TS27, RNA in situ) PMID:12049776
- Mgp (matrix Gla protein): (TS27, RNA in situ) PMID:7754814
- Clec3a (C-type lectin domain family 3, member a): (TS27, immunohistochemistry) PMID:29146595
- Col10a1 (collagen, type X, alpha 1): (TS28, knock-in reporter) PMID:25092332; (TS27, RNA in situ) PMID:7754814
- Slc10a7 (solute carrier family 10 (sodium/bile acid cotransporter family), member 7): (TS28, RNA in situ) PMID:30082715
- Ucma (upper zone of growth plate and cartilage matrix associated): (TS27, immunohistochemistry) PMID:18156182
- Ihh (Indian hedgehog): (TS28, knock-in reporter) PMID:35765931; (TS27, knock-in reporter) PMID:35765931
- Col2a1 (collagen, type II, alpha 1): (TS27, RNA in situ) PMID:7754814
